Gene list: Abnormal Excitatory Postsynaptic Potential MP:0002912
Species: Mus musculus
Database: Enrichr library MGI Mammalian Phenotype Level 4 2024
Set type: genes associated with a phenotype
Resource: http://www.informatics.jax.org/

Genes (94):
Adcy1, Adcy3, Adora1, Aff2, Akap5, Arhgef9, ARMCX5-GPRASP2, Asic1, Atxn1, Bdnf, Cacna1a, Cacna1b, Caln1, Camk2a, Cd247, Cd47, Cdh2, Cdk5r1, Chrm1, Chrna3, Chst10, Clcn3, Clstn1, Clstn3, Cnr1,
Cpne6, Dipk1c, Dlg2, Dlgap3, Efna3, Egr3, Elfn2, Esr2, Fyn, Gad1, Galr1, Galr2, Gdi1, Gfap, Gjd2, Gria2, Gria4, Grik2, Grin2b, Grm2, Grm5, Grn, Kcnn2, Kctd13, Klk8,
Lrrtm4, Mapk9, Mbnl2, Mecp2, Nlgn3, Nrgn, Nsmf, Nsun5, Ntrk2, Ophn1, Oprm1, Pak2, Plppr4, Ptger2, Ptma, Rarb, Rasgrf1, Rbfox3, Rims1, Rock2, Rps6ka3, Runx3, Serpine2, Sez6, Shank2,
Shank3, Shc1, Slc17a7, Slc7a10, Slc9a9, Slitrk2, Snap91, Spred1, Srcin1, Sst, Stx1a, Syn1, Syn2, Syngap1, Trib2, Tspan6, Vamp2, Wasf1, Ythdf1
